Relations of Homo sapiens CHGB in curated interaction databases, through Pathway Commons

CHGB interacts with ACACA (IntAct/BioGRID/HPRD) [PMID 16169070]; ANXA7 (IntAct/BioGRID) [PMID 21900206]; APP (BioGRID) [PMID 21832049]; ATXN2 (IntAct/BioGRID/HPRD) [PMID 16169070]; CBFB (IntAct/BioGRID/HPRD) [PMID 16169070]; CCDC92 (IntAct/BioGRID/HPRD) [PMID 16169070]; CDKN1A (IntAct/BioGRID) [PMID 21900206]; ECH1 (IntAct) [PMID 29426014]; FAM20C (IntAct) [PMID 22582013]; FGFR3 (IntAct/BioGRID/HPRD) [PMID 16169070]; LRRK1 (IntAct/BioGRID) [PMID 24947832, 29513927]; LRRK2 (IntAct/BioGRID) [PMID 24510904, 24947832, 29513927]; MARK3 (IntAct/BioGRID/HPRD) [PMID 16169070]; MFHAS1 (IntAct/BioGRID) [PMID 29513927]; MGLL (IntAct/BioGRID/HPRD) [PMID 16169070]; MOGS (IntAct/BioGRID/HPRD) [PMID 16169070]; MYCN (BioGRID) [PMID 35013218]; NUDCD2 (BioGRID) [PMID 32665550]; OGG1 (IntAct/BioGRID/HPRD) [PMID 16169070]; PICALM (IntAct) [PMID 31413325]; PKN2 (IntAct/BioGRID) [PMID 21900206]; POLD1 (IntAct/BioGRID/HPRD) [PMID 16169070]; POLR2E (IntAct/HPRD) [PMID 16169070]; PPT1 (BioGRID) [PMID 26217791]; PRAG1 (IntAct/BioGRID) [PMID 16169070].
CHGB interacts with PRKN (BioGRID) [PMID 24244333, 35256949]; PRNP (IntAct/BioGRID) [PMID 29791485]; PTEN (IntAct/BioGRID/HPRD) [PMID 16169070]; RAC2 (IntAct/BioGRID) [PMID 21900206]; RAP1B (IntAct/BioGRID) [PMID 21900206]; RCC1 (IntAct/BioGRID) [PMID 21900206]; RXRG (IntAct/HPRD) [PMID 16169070]; S100A8 (IntAct/BioGRID/HPRD) [PMID 16169070]; SAFB2 (IntAct/BioGRID/HPRD) [PMID 16169070]; SKP2 (BioGRID) [PMID 34237211]; SLC25A6 (IntAct/BioGRID/HPRD) [PMID 16169070]; SMAD2 (IntAct) [PMID 20195357]; TAFAZZIN (IntAct/BioGRID/HPRD) [PMID 16169070]; TK1 (IntAct/BioGRID) [PMID 21900206]; TUBB2A (IntAct/BioGRID) [PMID 16169070]; TWF2 (IntAct/BioGRID/HPRD) [PMID 16169070]; UBQLN1 (BioGRID) [PMID 21852239]; UBTF (IntAct/HPRD) [PMID 16169070]; YLPM1 (IntAct/BioGRID/HPRD) [PMID 16169070].